Organism: Mus musculus
Source: MouseCyc, ConsensusPathDB

Genes (3):
- Paics (phosphoribosylaminoimidazole carboxylase, phosphoribosylaminoribosylaminoimidazole, succinocarboxamide synthetase)
- Atic (5-aminoimidazole-4-carboxamide ribonucleotide formyltransferase/IMP cyclohydrolase)
- Adsl (adenylosuccinate lyase)

Pathway: inosine-5,-phosphate biosynthesis II
